TESK2 (testis associated actin remodelling kinase 2)
Homo sapiens, KEA3, STRING.bind library

Content: physical partners from STRING

Interacting proteins (23):
BIRC6, PATJ, IGDCC3, DLG5, PDZD2, CASK, MAGI1, MAGI3, SGK3, LRFN1, MELK, PTPN14, INPP5E, MBD2, LNX1, PLEKHA7, SH3PXD2A, KIF13B, KIF1C, A1BG-AS1, CDK16, PLEKHA5, GRID2IP
